# lateral inhibition

Organism: Gallus gallus
Source: Gene Ontology annotations
Aspect: biological process
Evidence codes: IEA electronic annotation

Signaling between cells of equivalent developmental potential that results in these cells adopting different developmental fates. An example is the suppression by cells with a particular fate of the adoption of the same fate by surrounding cells.

Genes annotated directly (2):
- DLL1 (delta like canonical Notch ligand 1): involved in, IEA
- TM2D3 (TM2 domain containing 3): involved in, IEA

Identifier: GO:0046331
Parent terms: is a cell-cell signaling involved in cell fate commitment
